atrial septum primum morphogenesis
Homo sapiens, miEAA, miRPathDB GO Biological process mature

microRNAs (4):
hsa-miR-130a-3p, hsa-miR-148a-3p, hsa-miR-21-5p, hsa-miR-95-5p
